Kinase: CSF1R (colony stimulating factor 1 receptor)
Organism: Homo sapiens
Source: KEA3, BioGRID 2021 library
Content: binding partners from BioGRID

Interacting proteins (30):
- PAN2 (poly(A) specific ribonuclease subunit PAN2)
- YES1 (YES proto-oncogene 1, Src family tyrosine kinase)
- CSF1 (colony stimulating factor 1)
- KCNQ4 (potassium voltage-gated channel subfamily Q member 4)
- EPRS1 (glutamyl-prolyl-tRNA synthetase 1)
- STAP2 (signal transducing adaptor family member 2)
- SOS1 (SOS Ras/Rac guanine nucleotide exchange factor 1)
- LAMC2 (laminin subunit gamma 2)
- FYN (FYN proto-oncogene, Src family tyrosine kinase)
- GRAP2 (GRB2 related adaptor protein 2)
- NOS2 (nitric oxide synthase 2)
- PIK3R1 (phosphoinositide-3-kinase regulatory subunit 1)
- VIRMA (vir like m6A methyltransferase associated)
- CSF1R (colony stimulating factor 1 receptor)
- LYN (LYN proto-oncogene, Src family tyrosine kinase)
- CBL (Cbl proto-oncogene)
- SHC1 (SHC adaptor protein 1)
- LARS2 (leucyl-tRNA synthetase 2, mitochondrial)
- HSP90AA1 (heat shock protein 90 alpha family class A member 1)
- PDCL3 (phosducin like 3)
- CTDSP1 (CTD small phosphatase 1)
- SOCS3 (suppressor of cytokine signaling 3)
- ITGAV (integrin subunit alpha V)
- CTDSP2 (CTD small phosphatase 2)
- KIT (KIT proto-oncogene, receptor tyrosine kinase)
- GRB2 (growth factor receptor bound protein 2)
- SRC (SRC proto-oncogene, non-receptor tyrosine kinase)
- SOCS1 (suppressor of cytokine signaling 1)
- PIK3CA (phosphatidylinositol-4,5-bisphosphate 3-kinase catalytic subunit alpha)
- PIK3R2 (phosphoinositide-3-kinase regulatory subunit 2)
